Organism: Gallus gallus
Source: Gene Ontology annotations
Aspect: biological process
Evidence codes: IEA electronic annotation

Genes annotated directly (2):
- HCLS1 (hematopoietic cell-specific Lyn substrate 1): involved in, IEA
- MERTK (MER proto-oncogene, tyrosine kinase): involved in, IEA

Further genes annotated to more specific terms (12):
- ARG2 (arginase 2)
- A0A8V0YJ50
- CD74 (CD74 molecule)
- PRKCQ (protein kinase C theta)
- A0A8V0YP46
- FOXP1 (forkhead box P1)
- FADD (Fas associated via death domain)
- MIF (macrophage migration inhibitory factor)
- NOC2L (NOC2 like nucleolar associated transcriptional repressor)
- TSC22D4 (TSC22 domain family member 4)
- GAS6 (growth arrest specific 6)
- BMP4 (bone morphogenetic protein 4)

GO term: negative regulation of leukocyte apoptotic process
Any process that stops, prevents, or reduces the frequency, rate or extent of leukocyte apoptotic process.
Identifier: GO:2000107
Parent terms: is a negative regulation of apoptotic process; is a regulation of leukocyte apoptotic process
Regulates: negatively regulates leukocyte apoptotic process
Child terms with annotated genes: negative regulation of lymphocyte apoptotic process (11); negative regulation of dendritic cell apoptotic process (1)
